Organism: Homo sapiens
Source: miEAA, NPInter mature

microRNAs (1):
hsa-miR-186-3p

microRNA set: RNF113A
